Organism: Homo sapiens
Source: Harmonizome dataset GO Biological Process Annotations 2023
Set type: biological process
Association: gene-biological process associations from curated gene annotations
Measurement: association by literature curation

Genes (39):
SLC1A6, SLC29A2, SLC46A1, TREM2, SLC36A1, LRSAM1, SLC6A20, SLC39A14, SLC38A1, SLC5A6, NEURL1B, SLC16A2, IL10RA, PLPPR4, SLC29A1, LRP2, SLC22A4, SLC1A3, SLC22A2, LRRC8D, SLC6A14, LRRC8E, SLC5A3, SLC7A5, SLC7A8,
SNAP25, SLC27A1, SLC7A1, SLC47A1, SLC1A7, ATP1A2, SLC6A13, SLC38A5, SLC6A6, LRRC8A, SLC11A2, SLC18A3, SLC19A1, LRRC8C

Set: import into cell
The directed movement of some substance from outside of a cell into the cytoplasmic compartment. This may occur via transport across the plasma membrane or via endocytosis. (Gene Ontology, GO_0098657)
Link: http://amigo.geneontology.org/amigo/term/GO_0098657
